GOBP_REGULATION_OF_GRANULOCYTE_CHEMOTAXIS
Mus musculus, MSigDB 2026.2.Mm, GO biological process

regulation of granulocyte chemotaxis

Exact source: GO:0071622

Members (62):
Akirin1, Bst1, C1qbp, C3ar1, C5ar1, C5ar2, Camk1d, Ccl19, Ccl2, Ccl21a, Ccl21b, Ccl5, Ccr7, Cd74, Cmklr1, Csf1, Csf1r, Cx3cl1, Cxcl17, Cxcr2, Dapk2, Dnm1l, Dpp4, Dysf, Edn1,
Ednra, Il1b, Il23a, Il34, Il4, Jam3, Lbp, Mapk1, Mapk3, Mcu, Mdk, Mospd2, Mpp1, Mstn, Myo1f, Nckap1l, Nod2, Perp, Ppbp, Ptk2, Ptprj, Rac1, Rac2, Rarres2, Ripor2,
S100a14, Sell, Slamf1, Slit2, Thbs1, Thbs4, Tirap, Tnfaip6, Tnfsf18, Trem1, Trpv4, Xcl1
